# bisindolylmaleimide iv TTD 00002467

Organism: Homo sapiens
Source: Enrichr library DSigDB
Set type: genes related to a drug: targets, kinase assay hits, perturbation signatures and literature links
Resource: http://tanlab.ucdenver.edu/DSigDB/DSigDBv1.0/

Genes (29):
- STK16 (serine/threonine kinase 16)
- PRKCB (protein kinase C beta)
- SIRT1 (sirtuin 1)
- MAPK12 (mitogen-activated protein kinase 12)
- RPS6KB1 (ribosomal protein S6 kinase B1)
- PIM2 (Pim-2 proto-oncogene, serine/threonine kinase)
- CHEK1 (checkpoint kinase 1)
- ROCK1 (Rho associated coiled-coil containing protein kinase 1)
- AKT2 (AKT serine/threonine kinase 2)
- PRKCE (protein kinase C epsilon)
- MAPK14 (mitogen-activated protein kinase 14)
- PRKCD (protein kinase C delta)
- MAPK1 (mitogen-activated protein kinase 1)
- CDK1 (cyclin dependent kinase 1)
- MAPK8 (mitogen-activated protein kinase 8)
- PRKAR1A (protein kinase cAMP-dependent type I regulatory subunit alpha)
- PRKCQ (protein kinase C theta)
- AKT1 (AKT serine/threonine kinase 1)
- CLK3 (CDC like kinase 3)
- LCK (LCK proto-oncogene, Src family tyrosine kinase)
- AKT3 (AKT serine/threonine kinase 3)
- PRKCZ (protein kinase C zeta)
- PRKCG (protein kinase C gamma)
- SGK1 (serum/glucocorticoid regulated kinase 1)
- SLK (STE20 like kinase)
- MAPK11 (mitogen-activated protein kinase 11)
- CCNB1 (cyclin B1)
- PRKCA (protein kinase C alpha)
- PIM1 (Pim-1 proto-oncogene, serine/threonine kinase)
